Organism: Homo sapiens
Source: miEAA, miRPathDB GO Biological process mature

microRNAs (3):
- hsa-miR-205-5p
- hsa-miR-1204
- hsa-miR-9-3p

microRNA set: ceramide biosynthetic process
